GO term: apoptotic DNA fragmentation
Species: Danio rerio
Database: Gene Ontology annotations
Description: The cleavage of DNA during apoptosis, which usually occurs in two stages: cleavage into fragments of about 50 kbp followed by cleavage between nucleosomes to yield 200 bp fragments.
Identifier: GO:0006309
Synonyms: DNA catabolic process during apoptosis; DNA catabolism during apoptosis; DNA fragmentation involved in apoptotic nuclear change; endonucleolytic DNA catabolic process involved in apoptosis
Parent terms: is a DNA catabolic process; part of apoptotic nuclear changes
Aspect: biological process
Evidence codes: IBA biological aspect of ancestor

Genes annotated directly (1):
- dicer1 (dicer 1, ribonuclease III): involved in, IBA
